D-ribose metabolic process
Homo sapiens, Gene Ontology annotations

The chemical reactions and pathways involving D-ribose (ribo-pentose). As beta-D-ribofuranose, D-ribose forms the glycose group of all ribonucleosides, ribonucleotides and ribonucleic acids, and also of ribose phosphates, various glycosides, some coenzymes and some forms of vitamin B12.

Identifier: GO:0006014
Synonyms: D-ribose metabolism
Parent terms: is a pentose metabolic process
Child terms with annotated genes: D-ribose catabolic process (2)
Aspect: biological process
Evidence codes: IBA biological aspect of ancestor; IEA electronic annotation

Genes annotated directly (2):
- RBKS (ribokinase): involved in, IEA
- RPIA (ribose 5-phosphate isomerase A): involved in, IBA

Further genes annotated to more specific terms (1):
- NUDT5 (nudix hydrolase 5)
